PMC8604334-pone.0260119.s001.xlsx-TNLvsTEsLupDEG-List Of Up-Regulated DEGs In TEsL Relative To TNL After TPM 1 5 Median Fold Filtering
Homo sapiens, Enrichr library Rummagene signatures

Study: PMC8604334
Set type: gene sets mined from supplementary tables of open-access papers
Resource: https://rummagene.com/

Labelled up (187):
ABL2, ACKR3, ADAMTS4, ADAMTS9, ADGRE2, ADGRE5, ANGPTL4, AQP9, AREG, ARID5A, ARL4C, BAMBI, BATF3, BCL2A1, BCL3, BMP2, C2CD3, C5AR1, CCDC71L, CCL2, CCN2, CCN4, CD300E, CD300LB, CD93,
CEBPB, CEMIP2, CEP78, CHSY1, CLCF1, CLEC4E, CREM, CSF3, CSRNP1, CXCL1, CXCL2, CXCL3, CYTIP, DLC1, DNAJA4, DUSP5, ELL2, ENC1, ETS2, FAM124A, FAS, FCGR2A, FNDC4, FOSL1, FOSL2,
FPR1, GADD45A, GLIS3, GPR176, GPR183, GPR84, GPRC5A, GRHL1, HAS3, HBEGF, HIF1A, HIVEP2, HK2, HRH2, IER3, IL1B, IL1RN, IL20, IL36R, IL6, INHBA, INS, ITPKC, ITPRIP, KLF6,
KRT16, KRT33A, LAMP3, LIF, LILRA1, LILRA2, LILRA3, LILRA4, LILRA5, LILRA6, LILRB1, LILRB2, LILRB5, LMCD1, LRG1, LYZ, MAFF, MAP2K3, MAP3K8, MEFV, MFSD2A, MSC, MT1X, MT2A, MTHFD2,
MYH1, MYH2, MYH3, MYO1G, NAMPT, NEDD9, NLRC4, NNMT, NOCT, NOP16, NPPB, NR4A3, OSCAR, OSM, PENK, PFKFB3, PIM1, PLAGL2, PLAUR, PLK3, PNP, POPDC2, PRDM1, PTGES, PTGS2,
PTPN1, PTPN22, PTX3, RCAN1, RGS16, RGS4, RNASE2, RNASE3, RND1, RND3, RNF122, RNF149, RTL3, RUNX1, S100A9, SBNO2, SDS, SERPINA1, SERPINB8, SERPINE1, SERPINE2, SIGLEC10, SIGLEC11, SIGLEC16, SLA,
SLC11A1, SLC16A10, SLC16A6, SLC19A2, SLC20A1, SLC2A14, SLC2A3, SLC39A14, SLC7A5, SNAI1, SPHK1, SPRED3, SRGN, STEAP1, STEAP1B, STX11, SYN1, SYTL3, TEAD4, THBD, THBS1, THEMIS2, TLNRD1, TNFAIP6, TNFRSF11B,
TNFRSF12A, TNNT2, TREM1, TRIB1, UBASH3B, UGCG, UPP1, USP54, VMP1, XIRP1, YRDC, ZNF185
